intracranial cystic lesion
Homo sapiens, Harmonizome dataset HPO Gene-Disease Associations

A cystic lesion originating within the brain. (Human Phenotype Ontology, HP_0010576)

Link: http://compbio.charite.de/hpoweb/showterm?id=HP:0010576
Set type: phenotype
Association: gene-phenotype associations by mapping disease genes to disease phenotypes
Measurement: association by data aggregation

Genes (92):
- RPGRIP1L (RPGRIP1 like)
- PDHA1 (pyruvate dehydrogenase E1 subunit alpha 1)
- PDHX (pyruvate dehydrogenase complex component X)
- PLG (plasminogen)
- TMEM216 (transmembrane protein 216)
- LAMA1 (laminin subunit alpha 1)
- KIF7 (kinesin family member 7)
- ABAT (4-aminobutyrate aminotransferase)
- TMEM237 (transmembrane protein 237)
- PSAT1 (phosphoserine aminotransferase 1)
- KRAS (KRas proto-oncogene, GTPase)
- TMEM231 (transmembrane protein 231)
- RXYLT1 (ribitol xylosyltransferase 1)
- BUB1 (BUB1 mitotic checkpoint serine/threonine kinase)
- DHCR7 (7-dehydrocholesterol reductase)
- WASHC5 (WASH complex subunit 5)
- POMGNT1 (protein O-linked mannose N-acetylglucosaminyltransferase 1 (beta 1,2-))
- TMEM67 (transmembrane protein 67)
- NSD1 (nuclear receptor binding SET domain protein 1)
- B3GNT1
- FGFR2 (fibroblast growth factor receptor 2)
- SMARCB1 (SWI/SNF related BAF chromatin remodeling complex subunit B1)
- B9D1 (B9 domain containing 1)
- RPGRIP1 (RPGR interacting protein 1)
- NRAS (NRAS proto-oncogene, GTPase)
- POMGNT2 (protein O-linked mannose N-acetylglucosaminyltransferase 2 (beta 1,4-))
- POMT2 (protein O-mannosyltransferase 2)
- CSPP1 (centrosome and spindle pole associated protein 1)
- EVC (EvC ciliary complex subunit 1)
- FKRP (fukutin related protein)
- OFD1 (OFD1 centriole and centriolar satellite protein)
- SOX11 (SRY-box transcription factor 11)
- OCRL (OCRL inositol polyphosphate-5-phosphatase)
- LARGE1 (LARGE xylosyl- and glucuronyltransferase 1)
- CCDC22 (CCC complex scaffolding subunit CCDC22)
- CDKN1C (cyclin dependent kinase inhibitor 1C)
- GFM1 (G elongation factor mitochondrial 1)
- COL4A1 (collagen type IV alpha 1 chain)
- MKS1 (MKS transition zone complex subunit 1)
- KCNQ1OT1 (KCNQ1 opposite strand/antisense transcript 1)
- CEP290 (centrosomal protein 290)
- DOK7 (docking protein 7)
- PHGDH (phosphoglycerate dehydrogenase)
- DOCK6 (dedicator of cytokinesis 6)
- DYNC2H1 (dynein cytoplasmic 2 heavy chain 1)
- B3GALNT2 (beta-1,3-N-acetylgalactosaminyltransferase 2)
- POMT1 (protein O-mannosyltransferase 1)
- RAPSN (receptor associated protein of the synapse)
- ATP6V0A2 (ATPase H+ transporting V0 subunit a2)
- FTO (FTO alpha-ketoglutarate dependent dioxygenase)
- GDF6 (growth differentiation factor 6)
- B9D2 (B9 domain containing 2)
- HRAS (HRas proto-oncogene, GTPase)
- ASXL1 (ASXL transcriptional regulator 1)
- SMARCA4 (SWI/SNF related BAF chromatin remodeling complex subunit ATPase 4)
- H19 (H19 imprinted maternally expressed transcript)
- GLUL (glutamate-ammonia ligase)
- AHDC1 (AT-hook DNA binding motif containing 1)
- GRM1 (glutamate metabotropic receptor 1)
- BUB1B (BUB1 mitotic checkpoint serine/threonine kinase B)
- B4GALT1 (beta-1,4-galactosyltransferase 1)
- CC2D2A (coiled-coil and C2 domain containing 2A)
- D2HGDH (D-2-hydroxyglutarate dehydrogenase)
- VSX1 (visual system homeobox 1)
- CRPPA (CDP-L-ribitol pyrophosphorylase A)
- PIEZO2 (piezo type mechanosensitive ion channel component 2)
- ARID1A (AT-rich interaction domain 1A)
- FLVCR2 (FLVCR choline and putative heme transporter 2)
- WDPCP (WD repeat containing planar cell polarity effector)
- ZSWIM6 (zinc finger SWIM-type containing 6)
- ARID1B (AT-rich interaction domain 1B)
- EBP (EBP cholestenol delta-isomerase)
- TCTN2 (tectonic family member 2)
- GPC4 (glypican 4)
- OPHN1 (oligophrenin 1)
- TMEM138 (transmembrane protein 138)
- BUB3 (BUB3 mitotic checkpoint protein)
- FKTN (fukutin)
- CHD7 (chromodomain helicase DNA binding protein 7)
- GLI3 (GLI family zinc finger 3)
- CEP57 (centrosomal protein 57)
- TBC1D24 (TBC1 domain family member 24)
- GPC3 (glypican 3)
- AP1S2 (adaptor related protein complex 1 subunit sigma 2)
- NPHP3 (nephrocystin 3)
- HYLS1 (HYLS1 centriolar and ciliogenesis associated)
- SEMA3E (semaphorin 3E)
- POMK (protein O-mannose kinase)
- PEX1 (peroxisomal biogenesis factor 1)
- EVC2 (EvC ciliary complex subunit 2)
- SMARCE1 (SWI/SNF related BAF chromatin remodeling complex subunit E1)
- CPT2 (carnitine palmitoyltransferase 2)
